GO term: neuregulin binding
Species: Mus musculus
Database: Gene Ontology annotations
Description: Binding to a neuregulin, a member of the EGF family of growth factors.
Identifier: GO:0038132
Parent terms: is a growth factor binding
Aspect: molecular function
Evidence codes: IBA biological aspect of ancestor; IEA electronic annotation; ISO sequence orthology; ISS sequence or structural similarity

Genes annotated directly (5):
- Itga6 (integrin alpha 6): enables, ISS; IEA; ISO
- Erbb3 (erb-b2 receptor tyrosine kinase 3): enables, ISS; IBA; ISO; IEA
- Itgb4 (integrin beta 4): contributes to, ISS; ISO
- Itgb3 (integrin beta 3): contributes to, ISS; IEA; ISO
- Itgav (integrin alpha V): contributes to, ISS; IEA; ISO
